closure of optic fissure
Danio rerio, FishEnrichr library Phenotype GeneRIF Predicted zscore

Set type: genes predicted for the term from their co-expression with genes already linked to it

Genes (76):
abcc6a arf1 ascl1a atoh8 bmp2a cavin1b ccn2a cdkn1ca col10a1a col11a2 col2a1a col9a1b cyp26b1 dla dld dlx3b egf eif1axb entpd5a fgf10a fgf10b fgfr3 foxa2 fzd7a fzd7b
fzd8a gfi1aa gli2a gpc4 her8a hoxd4a id1 ifitm5 ihhb jam3b kremen1 lfng lhx5 meox1 mespbb mgp myo1b naca net1 nkx6-1 nog1 nog2 nr2f1a otol1a otpb
pcdh18b pcsk5a plod1a pou3f2b rasl11b rbm24a rpl22 rpl36 rps19 sdc2 sec31a sema3d serpinh1b shha shhb slc17a8 slc3a2a slit3 smad1 smo sparc tbxta tfap2a tmc2a wnt16
yap1
